aceruloplasminemia
Homo sapiens, Harmonizome dataset DISEASES Text-mining Gene-Disease Association Evidence Scores

An iron metabolism disease that has_material_basis_in a mutation in the ceruloplasmin gene characterized by progressive neurodegeneration of the retina and basal ganglia and diabetes mellitus. (Human Disease Ontology, DOID_0050711)

Set type: disease
Association: gene-disease associations from automated text-mining of biomedical literature
Measurement: association by text-mining

Genes (35):
- CP (ceruloplasmin)
- HEPH (hephaestin)
- PANK2 (pantothenate kinase 2)
- TFR2 (transferrin receptor 2)
- FA2H (fatty acid 2-hydroxylase)
- SFXN1 (sideroflexin 1)
- HFE (homeostatic iron regulator)
- HAMP (hepcidin antimicrobial peptide)
- HJV (hemojuvelin BMP co-receptor)
- SLC33A1 (solute carrier family 33 member 1)
- TF (transferrin)
- FTL (ferritin light chain)
- WDR45 (WD repeat domain 45)
- SLC40A1 (solute carrier family 40 member 1)
- PLA2G6 (phospholipase A2 group VI)
- FTH1 (ferritin heavy chain 1)
- SLC11A2 (solute carrier family 11 member 2)
- ATP13A2 (ATPase cation transporting 13A2)
- DCAF17 (DDB1 and CUL4 associated factor 17)
- C19orf12 (chromosome 19 open reading frame 12)
- ATP7A (ATPase copper transporting alpha)
- IREB2 (iron responsive element binding protein 2)
- COASY (Coenzyme A synthase)
- PANK1 (pantothenate kinase 1)
- TFRC (transferrin receptor)
- ATP7B (ATPase copper transporting beta)
- PLA2G1B (phospholipase A2 group IB)
- FXN (frataxin)
- ALAS2 (5'-aminolevulinate synthase 2)
- BCS1L (BCS1 ubiquinol-cytochrome c reductase complex chaperone)
- MCOLN1 (mucolipin TRP cation channel 1)
- BMP6 (bone morphogenetic protein 6)
- ACO2 (aconitase 2)
- TWNK (twinkle mtDNA helicase)
- ELANE (elastase, neutrophil expressed)
